# behavioral variant of frontotemporal dementia

Organism: Homo sapiens
Source: GenCC gene-disease validity submissions

Genes (2):
- PSEN1 (presenilin 1): supportive (autosomal dominant, Orphanet) PMID:11094121
- SQSTM1 (sequestosome 1): supportive (autosomal dominant, Orphanet) PMID:24042580

Identifier: MONDO:0017160
